Transcription factor: ZNF440 (zinc finger protein 440)
Species: Homo sapiens
Database: ChEA3 tissue library, muscle
Content: genes co-expressed with the factor in samples of this tissue

Co-expressed genes (300):
ZNF674, ZNF506, CATSPER2, ZNF430, SGK3, SHPRH, ZNF891, SPIB, PLPP2, LRRC57, NANOG, ZNF549, ZNF26, ZNF70, SLC60A2, ZNF347, HYKK, ZNF713, SANBR, ZNF429, ZNF527, RPS6KA5, ZBTB25, SPIRE2, ZNF483,
GABPB2, ZNF431, LY9, SPN, C2orf92, ZNF791, SLC35E3, LRRC74B, AP3B2, ZNF101, ZNF383, HINFP, RP11-111M22.2, C2orf81, CASP10, RP11-9J18.1, ZNF557, CTCFL, MRPS17P1, ZNF814, TYW5, GPALPP1, PDE12, PPP5D1P, ZNF283,
DISP2, RP11-386I23.1, PEX26, ZNF493, MTO1, ZNF675, ZNF382, UGT1A1, TMEM236, IL12RB1, FAM227A, AGO3, METTL8, SFXN2, SCART1, KIR3DX1, TCF23, CYP1A2, SACK1F, HCAR1, ZNF774, ZNF225, IKZF3, SMAD2, ZNF546,
RP11-307A17.2, ZNF562, ZNF100, ZBTB8B, ZC3H12D, NPFFR1, AC073333.1, TSPAN10, CAPS, CYP4F8, GK5, ZNF793, SEC14L6, MYCBPAP, ZNF445, RP11-124L9.2, TMEM192, CA5A, MCF2L2, LINC02898, RBM28, MORN3, NWD1, ZNF169, BCL2L14,
SCAI, MLANA, SH2D3A, ZNF264, HELB, FAM221A, SSTR2, POU5F2, PDZD7, RP5-1000K24.2, ANKS4B, ZNF8, RP11-551L14.4, SLC25A16, ZNF665, TSEN2, MEIOC, SCLY, CCDC144BP, ABCC9, SPP2, FMO5, TSLIG3C, ZFP14, MDM4,
DLEU1, ZNF234, SLFN12L, ZNF280D, SLC35A3, RP11-586D19.1, CFAP221, ANKLE1, RP5-1063M23.3, VPS13B, NOPCHAP1, NR5A2, CATSPERG, CSPG4P12, PTPN7, CHST12, RP11-526A4.1, NCMAP, SLC27A5, ERVW-1, SLC4A5, POC1B, BAZ2B, ZNF426, AC156455.2,
RP11-484L7.2, HAMP, ZNF200, RP11-47I22.4, ZNF37A, ZNF844, PDE6A, CCDC30, FUT2, SPATA6L, CCDC198, METTL2B, MPV17L, HTRA4, GPR155, GTF2IP7, CRX, RPAP2, RP1-76C18.1, MBD5, ZNF780A, BCLAF3, ARL17B, CFAP74, F2RL3,
CYP3A5, PKD1L2, BCAS4, GPR82, TIGD1, NLRP12, CCL22, MACROD2, AL354822.1, MAPKAPK5, C12orf76, FAM106A, ZNF141, YWHAQP5, MARVELD3, P2RX5-TAX1BP3, ZNF44, OLA1P3, KIF6, ATP6V0A2, MYO15A, SLC28A2, LRCH3, THAP6, LRIG2,
USP8, SLC14A2, SMG1P7, CFAP97D1, PLEKHD1, TAF8, NAPG, LCN15, SIDT1, SNX29P2, OR7D2, AL136097.1, CRYBB2P1, ZNF490, TMC2, ZBTB37, ACOT11, FBXL20, CEP43, ZNF587, INPP5B, EFCAB5, AC024560.3, C4BPB, USP49,
PAAF1, KIN, WHAMMP3, VTI1A, RP11-58E21.1, ITK, ATP9B, ALPK1, CFLAR, IZUMO1, GRM6, CLEC2D, ATXN3, HYCC2, ZNF765, PIGL, CATSPERB, GLB1L3, ZNF714, RP11-169L17.3, HSD17B2, MOGAT3, AKR1B15, ZNF621, NRDE2,
CTD-2554C21.2, HERC2P9, AC000367.1, ZNF470, KLHL6, CLN5, KLRK1, RP11-15J10.8, CYB5R5, SAG, ZNF233, STRC, NIBAN3, RP11-286N22.8, GSTO2, KCNMB1, REL, ZBTB8A, TPH2, LCLAT1, GPLD1, LAT2, ZNF7, ACBD7, CCR4,
ZNF660, NOL9, VWA5B1, ZNF554, CTD-2026D20.3, COL28A1, LINS1, MPLKIP, GFI1B, RP1L1, ZKSCAN3, NFX1, SLC6A20, TMEM116, BCAS3, KCNB1, XPNPEP3, ADGRF1, SZT2, CTB-134H23.3, SHC4, TRIM73, CCDC144CP, RNFT2, RASEF
